# mitochondrial cloud

Organism: Danio rerio
Source: Gene Ontology annotations
Aspect: cellular component
Evidence codes: IMP mutant phenotype

A prominent mass in the cytoplasm of previtellogenic oocytes. The cloud contains both mitochondria and electron-dense granulofibrillar material (GFM) and is the source of germinal granule material.

Genes annotated directly (1):
- tdrd6a (tudor domain containing 6a): is active in, IMP (part of oocyte) PMID:30086300

Identifier: GO:0032019
Synonyms: Balbiani body
Parent terms: is a intracellular membraneless organelle; part of cytoplasm
